# abnormal negative regulation of transcription during vegetative growth

Organism: Schizosaccharomyces pombe
Source: PomBase single-locus phenotype annotations
Further genes annotated only to more specific terms: 411

A transcription regulation phenotype observed in the vegetative growth phase of the life cycle in which any process of negative regulation of transcription is abnormal.

Genes whose perturbation gives this phenotype (1):
- gpa1 (G-protein alpha subunit): gpa1-G242A (amino_acid_mutation, Not assayed or wild type, reporter gene assay) PMID:15659165

Identifier: FYPO:0000624
Synonyms: abnormal down regulation of transcription, DNA-dependent, during vegetative growth; abnormal down-regulation of transcription, DNA-dependent, during vegetative growth; abnormal downregulation of transcription, DNA-dependent, during vegetative growth; abnormal negative regulation of cellular transcription, DNA-dependent, during vegetative growth; abnormal negative regulation of transcription, DNA-dependent, during vegetative growth
Parent terms: is a transcription regulation phenotype during vegetative growth
Child terms with annotated genes: abnormal negative regulation of transcription by glucose (20); abnormal chromatin silencing (395); decreased repression of transcription during cellular response to cAMP (1); decreased repression of transcription during cellular response to zinc (1); increased negative regulation of transcription by zinc (1)
